# Friedreich ataxia 2

Organism: Rattus norvegicus
Source: Rat Genome Database disease ontology annotations
Evidence codes: ISO sequence orthology

A Friedreich ataxia that has material basis in mutation in the 9p23-p11 chromosome region.

Genes annotated directly (1):
- Fxn (frataxin): ISO from CTD

Identifier: DOID:0111219
Synonyms: FRDA2
Parent terms: is a Friedreich ataxia
